deoxyribonucleoside triphosphate metabolic process
Homo sapiens, miEAA, miRPathDB GO Biological process mature

microRNAs (1):
hsa-miR-34a-5p
